SULT4A1 (Homo sapiens): relations recorded in MSigDB transcription factor motif sets

SULT4A1 has its expression controlled by ATF1; ATF2; ATF3; ATF4; CREB1; E4F1; JUN; PAX3.